EW-3
Homo sapiens, Harmonizome dataset Sanger Dependency Map Cancer Cell Line Proteomics

Link: https://cellmodelpassports.sanger.ac.uk/passports/SIDM00202
Set type: cell line
Association: gene-cell line associations by differential expression of genes across cell lines
Measurement: protein expression by mass spectrometry

Higher abundance (95):
RBM14, AIFM1, CPVL, AK3, CEBPB, HNRNPL, LIN7A, ATP11C, FKBP8, SUGP2, HSD17B7, DYNLL1, PHF14, FDFT1, ELAVL1, NR0B1, RHOT1, CHD3, LBR, VTN, CBX8, CENPV, PALS2, NCAPH2, EFNB1,
SCCPDH, ZNF280C, HNRNPU, FDX1, BCL11B, SMARCA1, PTBP1, POGZ, CD99, LSAMP, SRSF7, CYP4F22, CENPC, GLG1, ATP1A2, SAMD1, HNRNPC, PTPN13, FH, NUP54, KHDRBS3, ARID2, CDC40, PSIP1, KDSR,
UQCR10, PCYT1B, CCDC90B, EPHB4, MMS19, EPB41, HNRNPH3, ABHD6, MATR3, ABCB10, HNRNPR, HMGN2, FCGRT, RBM12B, NHP2, CDK16, MYEF2, PBRM1, VPS72, STRBP, ILF2, TYSND1, SNW1, HOXC11, NUP107,
RBMX, STAG1, PRR3, DDR2, TTN, MBLAC2, RNF2, RBBP5, WAPL, FRYL, HOXA10, GNAQ, EPHA4, DKC1, DHX9, TRA2A, ANTXR1, ZC3H11A, MPHOSPH8, RBM45

Lower abundance (99):
ADA, ADAM15, AHNAK, ALDOC, ANLN, AP1B1, APOL4, ARHGEF7, ASAP1, ATP1B1, BCCIP, BLOC1S5, BRCA1, BRCA2, C1orf52, CARM1, CCDC43, CD58, CDK13, CLDN12, CNN2, COG4, COG5, COX6A1, CTBS,
CTH, DCAF16, DHRS4, DHX29, DNPEP, ECI1, EIF2B2, ERCC6L, F11R, FAM76B, FERMT2, FKBP15, FRA1D, FRMD8, GALNT1, GID8, GPD1L, HAUS1, HOOK1, IFI35, INF2, INTS2, ITGB8, KIF13B, KIF18B,
KNTC1, LAGE3, LOC101060177, LOC105376797, LRP10, LRRC1, MCRIP2, MEST, METTL3, MMP13, NFKB2, PAPOLA, PCLO, PDXDC1, PIGG, PLS1, POLR3A, POLR3B, PRRC2B, RABGEF1, RBMS1, RNA5SP422, RNF213, SCD5, SFSWAP,
SHMT1, SNF8, SPECC1, STAM, STAM2, TACC3, TAPBPL, TARBP2, TOMM7, TSC22D4, TSR1, TSSC4, TTC33, TXN2, UBR5, USP47, VAMP2, VAMP3, VCPIP1, WNK2, WWP2, XTBD1, ZC3H7B, ZGPAT
